GO term: mRNA cis splicing, via spliceosome
Species: Xenopus tropicalis
Database: Gene Ontology annotations
Description: The joining together, after removal of an intervening sequence composed of one or more introns, of two segments of the same RNA molecule via spliceosomal catalysis to produce an mRNA composed only of exon sequences that all came from the same primary transcript.
Identifier: GO:0045292
Synonyms: nuclear mRNA cis splicing, via spliceosome
Parent terms: is a mRNA splicing, via spliceosome
Child terms with annotated genes: mRNA 5'-splice site recognition (4)
Aspect: biological process
Evidence codes: IBA biological aspect of ancestor; IEA electronic annotation; ISS sequence or structural similarity

Genes annotated directly (3):
- sde2 (SDE2 telomere maintenance homolog (S. pombe)): acts upstream of or within, ISS
- ncbp2 (nuclear cap binding protein subunit 2): acts upstream of or within, IEA; ISS
- rbm22 (RNA binding motif protein 22): acts upstream of or within, ISS

Genes annotated directly: acts upstream of or within, IEA (5):
sf3a1, rbm17, prpf40b, prp4k, prpf40a

Genes annotated directly: involved in, IBA (10):
- cactin (cactin, spliceosome C complex subunit)
- clns1a (chloride channel, nucleotide-sensitive, 1A)
- cwc15 (CWC15 spliceosome-associated protein)
- prpf8 (pre-mRNA processing factor 8)
- sart1 (SART1, U4/U6.U5 tri-snRNP-associated protein 1)
- sf1 (splicing factor 1)
- sf3b1 (splicing factor 3b subunit 1)
- slu7 (SLU7 homolog, splicing factor)
- yju2 (YJU2 splicing factor homolog)
- yju2b (YJU2 splicing factor homolog B)

Further genes annotated to more specific terms (4):
prpf39, prpf39.2, sfswap, snrpc
